Organism: Rattus norvegicus
Source: Rat Genome Database disease ontology annotations
Evidence codes: ISO sequence orthology

Genes annotated directly (1):
- Slc25a15 (solute carrier family 25 member 15): ISO from CTD; ISO from OMIM; ISO from ClinVar PMID:10369256

Disease: ornithine translocase deficiency
An amino acid metabolic disorder that has material basis in deficiency of ornithine translocase resulting in the accumulation of ammonia in the blood.
Identifier: DOID:0050720
Synonyms: HHH; HHHS; HHH syndrome; hyperornithinemia-hyperammonemia-homocitrullinemia syndrome; hyperornithinemia-hyperammonemia-homocitrullinuria; hyperornithinemia-hyperammonemia-homocitrullinuria (HHH) syndrome
Parent terms: is a syndrome; is a Hyperammonemia; is a urea cycle disorder
